Modulation By Mtb Of Host Immune System
Homo sapiens, Enrichr library Reactome Pathways 2024

Set type: genes taking part in a curated pathway
Resource: https://reactome.org/download-data

Genes (11):
MRC1, ESXA, UBA52, UBC, UBB, PSTS1, B2M, PTPA, TLR2, RPS27A, RV2779C
